Gene set: lubac complex
Species: Homo sapiens
Database: Harmonizome dataset COMPARTMENTS Text-mining Protein Localization Evidence Scores
Description: A ubiquitin ligase complex that catalyzes linear head-to-tail polyubiquitin conjugation on its targets. In human the complex consists of RBCK1, RNF31 and SHARPIN, and has an MW of approximately 600 kDa, suggesting a heteromultimeric assembly of its subunits. LUBAC stands for Linear Ubiquitin Chain Assembly Complex. (Gene Ontology, GO_0071797)
Set type: cellular component
Association: protein-cellular component associations from automated text-mining of biomedical literature
Measurement: association by text-mining

Genes (44):
- RNF31 (ring finger protein 31)
- SHARPIN (SHANK associated RH domain interactor)
- RBCK1 (RANBP2-type and C3HC4-type zinc finger containing 1)
- OTULIN (OTU deubiquitinase with linear linkage specificity)
- GZMM (granzyme M)
- CYLD (CYLD lysine 63 deubiquitinase)
- UBD (ubiquitin like modifier D)
- TRIM25 (tripartite motif containing 25)
- RNF125 (ring finger protein 125)
- RIPK2 (receptor interacting serine/threonine kinase 2)
- RNF135 (ring finger protein 135)
- UBE2N (ubiquitin conjugating enzyme E2 N)
- IKBKG (inhibitor of nuclear factor kappa B kinase regulatory subunit gamma)
- PHF20 (PHD finger protein 20)
- RING1 (ring finger protein 1)
- TNFRSF1A (TNF receptor superfamily member 1A)
- SH2D1A (SH2 domain containing 1A)
- NPLOC4 (NPL4 homolog, ubiquitin recognition factor)
- RIGI (RNA sensor RIG-I)
- NOD2 (nucleotide binding oligomerization domain containing 2)
- USP15 (ubiquitin specific peptidase 15)
- CARD11 (caspase recruitment domain family member 11)
- MALT1 (MALT1 paracaspase)
- TNF (tumor necrosis factor)
- BCL10 (BCL10 immune signaling adaptor)
- BIRC2 (baculoviral IAP repeat containing 2)
- ERC1 (ELKS/RAB6-interacting/CAST family member 1)
- TAB1 (TGF-beta activated kinase 1 (MAP3K7) binding protein 1)
- TNFAIP3 (TNF alpha induced protein 3)
- UBA52 (ubiquitin A-52 residue ribosomal protein fusion product 1)
- PRKN (parkin RBR E3 ubiquitin protein ligase)
- XIAP (X-linked inhibitor of apoptosis)
- UBC (ubiquitin C)
- RPS27A (ribosomal protein S27a)
- UBB (ubiquitin B)
- NOD1 (nucleotide binding oligomerization domain containing 1)
- SUMO3 (small ubiquitin like modifier 3)
- RIPK1 (receptor interacting serine/threonine kinase 1)
- SUMO2 (small ubiquitin like modifier 2)
- CASP8 (caspase 8)
- MAVS (mitochondrial antiviral signaling protein)
- UBE2K (ubiquitin conjugating enzyme E2 K)
- TRAF3 (TNF receptor associated factor 3)
- UBE2S (ubiquitin conjugating enzyme E2 S)
